Kinase: CSNK2A2 (casein kinase 2 alpha 2)
Species: Homo sapiens
Database: KEA3, Cheng.KSIN library
Content: kinase-substrate interactions compiled by Cheng and colleagues

Substrates (27):
- LIG1 (DNA ligase 1)
- TYMS (thymidylate synthetase)
- ZRANB2 (zinc finger RANBP2-type containing 2)
- NFATC4 (nuclear factor of activated T cells 4)
- COPS6 (COP9 signalosome subunit 6)
- PDS5A (PDS5 cohesin associated factor A)
- CAMKK1 (calcium/calmodulin dependent protein kinase kinase 1)
- UHMK1 (U2AF homology motif kinase 1)
- ANKRD1 (ankyrin repeat domain 1)
- RBM17 (RNA binding motif protein 17)
- HSF1 (heat shock transcription factor 1)
- CCNH (cyclin H)
- NKX3-1 (NK3 homeobox 1)
- MTA1 (metastasis associated 1)
- SMC3 (structural maintenance of chromosomes 3)
- CSNK2B (casein kinase 2 beta)
- CTTN (cortactin)
- SRPK1 (SRSF protein kinase 1)
- EIF2AK2 (eukaryotic translation initiation factor 2 alpha kinase 2)
- ZHX1 (zinc fingers and homeoboxes 1)
- NMI (N-myc and STAT interactor)
- CDC37 (cell division cycle 37, HSP90 cochaperone)
- CTNNB1 (catenin beta 1)
- XRCC1 (X-ray repair cross complementing 1)
- SOX10 (SRY-box transcription factor 10)
- PINX1 (PIN2 (TERF1) interacting telomerase inhibitor 1)
- HNRNPK (heterogeneous nuclear ribonucleoprotein K)
